Organism: Homo sapiens
Source: miEAA, TransmiR Transcription factors precursor

microRNAs (27):
- hsa-mir-10522
- hsa-mir-125b-2
- hsa-mir-1301
- hsa-mir-181c
- hsa-mir-181d
- hsa-mir-3085
- hsa-mir-3180-4
- hsa-mir-3688-2
- hsa-mir-4270
- hsa-mir-4287
- hsa-mir-4314
- hsa-mir-4534
- hsa-mir-4637
- hsa-mir-4640
- hsa-mir-4647
- hsa-mir-4666b
- hsa-mir-4671
- hsa-mir-489
- hsa-mir-490
- hsa-mir-508
- hsa-mir-548a-1
- hsa-mir-621
- hsa-mir-653
- hsa-mir-6769b
- hsa-mir-6863
- hsa-mir-6866
- hsa-mir-8089

microRNA set: NME2
